Gene set: PMC6986449 F2
Species: Homo sapiens
Database: Enrichr library PFOCR Pathways 2023
Study: PMC6986449
Set type: genes read from a pathway figure of a published paper
Resource: https://pfocr.wikipathways.org/

Genes (17):
CDC37, CCND1, EIF4E, NANOG, TOX2, MDM2, TSC1, GRB2, TSC2, BAD, TOX, RHEB, PDK1, MTOR, PTEN, GDF15, PLP2
